Gene list: MP_ABNORMAL_ORIENTATION_OF_OUTER_HAIR_CELL_STEREOCILIARY_BUNDLES
Species: Mus musculus
Database: MSigDB 2026.2.Mm, Mammalian Phenotype Ontology
Description: misorientation or rotation of outer hair cell (OHC) stereociliary bundles, resulting in defective planar cell polarity of the inner ear sensory epithelium
Exact source: MP:0004491

Members (24):
Gpsm2, Usp53, Fat4, Grxcr2, Pou1f1, Sec24b, Ripor2, Bbs1, Lrp6, Mks1, Myo7a, Clrn1, Pcdh15, Ptk7, Bbs4, Celsr1, Vangl2, Adgrv1, Nr2f1, Myo6, Ush1c, Cobl, Mkks, Cdh23
